# mmu-miR-509-3p

Organism: Mus musculus
Source: RegNetwork

Targets (180):
Abcg3, Abi1, Actbl2, Adgrg6, Ago4, Aip, Akt1s1, Akt3, Alox5ap, Alx1, Ank3, Ankrd13c, Anxa5, Arhgap24, Arl15, Asprv1, Asxl1, Atp11c, Atp6v1g3, Atp7a, B3galnt2, Bag1, Bag5, Bhlhe22, Blvrb,
Bmal1, C1qb, Cavin2, Ccl19, Cd19, Cdh20, Cept1, Cldn16, Clec14a, Clk4, Cobll1, Cpvl, Creb3l1, Csrnp2, Ctsa, Dazl, Degs1, Deptor, Dgkb, Dhx15, Dpp10, E2f8, Edil3, Emb, Emx2,
Ermn, Exo5, F830045P16Rik, Fam184b, Fgf4, Fn1, Fyb1, Gad2, Gjd2, Gm773, Gpr37, Gsk3a, Herpud2, Hprt1, Hs3st5, Ibtk, Ide, Insig2, Insl5, Ints10, Irak2, Kcmf1, Kcnj2, Khdrbs3, Klhl28,
Klhl7, Lclat1, Lin7c, Lrrc39, Lrrc4b, Magi1, Map2, Mbnl1, Mdk, Megf11, Mllt3, Morf4l1, Mrps2, Mup20, Nck1, Nfia, Nlgn1, Nucks1, Nudt10, Oog3, Pak4, Pcdh9, Pdcl2, Pdgfc, Pf4,
Phactr2, Phf14, Phf23, Pi4k2b, Pik3cg, Pkm, Plac1, Plpp3, Pnisr, Poli, Polr2d, Porcn, Ppargc1a, Ppfia2, Pramel17, Pramel25, Pramel4, Pramel5, Prb1b, Prkar2b, Prkn, Prokr1, Prpf39, Prss42, Psg19,
Psrc1, Ptbp2, Ptprr, Qsox2, Rbm24, Rit2, Rnf111, Rnf214, Rnf38, Robo1, Rtl6, Sec11a, Senp2, Serpinh1, Sertad2, Sim1, Slc25a17, Slc39a6, Slc44a5, Slc6a14, Slitrk6, Sparcl1, Spats2l, Spmip3, Spryd4,
Srsf1, Stag1, Stard8, Stau1, Stc1, Stk3, Suco, Sun3, Supt20, Tgds, Tmem101, Tmem165, Trappc11, Trio, Tshz2, Ttbk2, Ttc39b, Ubn2, Vstm2a, Wasl, Wdr20, Wt1, Yme1l1, Yy1, Zbtb32,
Zfhx3, Zfhx4, Zfp326, Zfp521, Zfp987
